GO term: manganese ion transport
Species: Pseudomonas aeruginosa PAO1
Database: Gene Ontology annotations
Description: The directed movement of manganese (Mn) ions into, out of or within a cell, or between cells, by means of some agent such as a transporter or pore.
Identifier: GO:0006828
Parent terms: is a transition metal ion transport
Child terms with annotated genes: manganese ion transmembrane transport (3)
Aspect: biological process
Evidence codes: IBA biological aspect of ancestor

Genes annotated directly (1):
- PA0809 (divalent metal cation transporter MntH): involved in, IBA

Further genes annotated to more specific terms (2):
PA2910, PA3851
